Phenotype: exopher production in muscle increased
Species: Caenorhabditis elegans
Database: WormBase phenotype annotations
Description: Muscle cells exhibit an increase in production of exophers compared to controls.
Identifier: WBPhenotype:0002656
Parent terms: is a exopher production increased; is a exopher production in muscle phenotype

Genes whose perturbation gives this phenotype (4):
- emb-27 (Cell division cycle protein 16 homolog): (RNAi) WBPaper00061698
- egl-1 (Programmed cell death activator egl-1): (RNAi) WBPaper00061698
- egl-4 (cGMP-dependent protein kinase;cGMP-dependent protein kinase egl-4): (RNAi) WBPaper00061698
- vit-1 (Vitellogenin-1): (RNAi) WBPaper00061698
